Disease: developmental and epileptic encephalopathy 33
Species: Xenopus tropicalis
Database: Alliance of Genome Resources disease annotations
Description: A developmental and epileptic encephalopathy characterized by onset in the first months of life of seizures and severe global developmental delay with impaired intellectual development and poor or absent speech that has material basis in heterozygous mutation in the EEF1A2 gene on chromosome 20q13.
Identifier: DOID:0080463
Synonyms: DEE33; early infantile epileptic encephalopathy 33; EIEE33
Parent terms: is a early infantile epileptic encephalopathy; is a autosomal dominant disease; is a developmental and epileptic encephalopathy
Evidence codes: IEA electronic annotation

Associated genes (4):
- 42sp50 (Elongation factor 1 alpha): implicated via orthology, IEA based on TEF1 (Sce), TEF2 (Sce)
- eef1a1 (eukaryotic translation elongation factor 1 alpha 1): implicated via orthology, IEA based on TEF1 (Sce), TEF2 (Sce)
- eef1a1o (eukaryotic translation elongation factor 1 alpha 1, oocyte form): implicated via orthology, IEA based on TEF1 (Sce), TEF2 (Sce)
- eef1a2 (eukaryotic translation elongation factor 1 alpha 2): implicated via orthology, IEA based on EEF1A2 (Hsa), TEF1 (Sce), TEF2 (Sce)
